# Hepatitis [unspecific]

Organism: Homo sapiens
Source: miEAA, HMDD precursor

microRNAs (4):
- hsa-mir-122
- hsa-mir-208b
- hsa-mir-499a
- hsa-mir-223
